# condensed chromosome centromeric region

Organism: Homo sapiens
Source: miEAA, miRPathDB GO Cellular component mature

microRNAs (14):
hsa-miR-149-5p hsa-miR-192-5p hsa-miR-193b-3p hsa-miR-215-5p hsa-miR-320e hsa-miR-3613-3p hsa-miR-4491 hsa-miR-4536-5p hsa-miR-4657 hsa-miR-548av-3p hsa-miR-5683 hsa-miR-605-5p hsa-miR-633 hsa-miR-885-5p
